GO term: Rpd3L-Expanded complex
Species: Candidozyma auris
Database: Gene Ontology annotations
Description: A protein complex that contains a histone deacetylase and is part of the chromatin remodeling machinery. In Saccharomyces cerevisiae this complex contains the Rpd3p, Sin3p, Ume1p, Pho23p, Sap30p, Sds3p, Cti6p, Rxt2p, Rxt3p, Dep1p, Ume6p, Ash1p, Dot6p, Snt1, Sif2p, Set3p, Hos2p, Tos4p and Tod6p proteins.
Identifier: GO:0070210
Synonyms: Clr6-LE complex
Parent terms: is a histone deacetylase complex; part of nuclear chromosome; part of chromatin
Aspect: cellular component
Evidence codes: IEA electronic annotation

Genes annotated directly: part of, IEA (4):
B9J08_002850, B9J08_004747, B9J08_005401, B9J08_005271
